Gene set: CDH19
Species: Homo sapiens
Database: Harmonizome dataset Pathway Commons Protein-Protein Interactions
Description: cadherin 19, type 2. This gene is one of three related type II cadherin genes situated in a cluster on chromosome 18. The encoded protein is a calcium dependent cell-cell adhesion glycoprotein containing five extracellular cadherin repeats. Loss of cadherins may be associated with cancer formation. Alternative splicing results in multiple transcript variants for this gene. [provided by RefSeq, Aug 2012] (NCBI Entrez Gene Database, 28513)
Link: http://www.ncbi.nlm.nih.gov/gene/28513
Set type: interacting protein
Association: protein-protein associations from low-throughput or high-throughput protein-protein interaction data
Measurement: association by data aggregation

Genes (14):
- ERBB3 (erb-b2 receptor tyrosine kinase 3)
- CSNK2B (casein kinase 2 beta)
- ERBB4 (erb-b2 receptor tyrosine kinase 4)
- ERBB2 (erb-b2 receptor tyrosine kinase 2)
- CDH6 (cadherin 6)
- PTPN1 (protein tyrosine phosphatase non-receptor type 1)
- EGFR (epidermal growth factor receptor)
- CTNND2 (catenin delta 2)
- FYN (FYN proto-oncogene, Src family tyrosine kinase)
- CSNK2A2 (casein kinase 2 alpha 2)
- FER (FER tyrosine kinase)
- CSNK2A1 (casein kinase 2 alpha 1)
- CTNND1 (catenin delta 1)
- SRC (SRC proto-oncogene, non-receptor tyrosine kinase)
